Organism: Mus musculus
Source: MSigDB 2026.2.Mm, GO cellular component

Members (147):
Prkcq Zbed6 Trappc14 Dysf Ptpn20 Spag9 Lhcgr Ccdc113 Ptpn23 Kif5b Tbc1d31 Cdc42bpg Ccdc15 Nudt21 Rrm1 Hook3 Bbs1 Cep290 Ska1 4933427D14Rik Rpp25 Odf2l Ccdc66 Ccdc112 Katnip
Ocrl Ccdc14 Ift43 Mid1 Ak5 Flii Cenpu Ubn1 Mdm1 Bbs9 Naa40 Ccdc18 Pik3r5 Pcnt Ccdc61 Mpp1 Rab11a Cep131 Cep72 G6pdx Cep57 Wdr13 Cntrl Pcm1 Rabl6
Kirrel2 Tmem63a Ofd1 Flot1 Krt18 Bbs4 Asap1 Tacc3 Rassf7 Cd2ap Rab11fip5 Pxk Braf Cyth4 Dzip1 C2cd5 Ssx2ip Dbh Aldob Ttc8 Cstpp1 Map3k11 Ddhd2 Spag5 Bbs2
Fnip2 Gnai1 Cep63 Bbs7 Rab8a Pja2 Ccdc13 Tex9 Plk1 Ift74 Itgb1bp1 Katna1 Rbm39 Exoc7 Cltc Lrif1 Zmynd10 Pard6a Fam184a Taf1d Nr0b1 Sdccag8 Pax2 Trat1 Ythdf2
Klhl12 Mdm2 Lats2 Cep20 Nlrc3 Tap1 Mcrs1 Patj Knstrn Mib1 Cspp1 Pdia6 Podxl Tubg2 Rab11fip3 Cd86 Gnai3 Agtpbp1 Keap1 C2cd3 Ccdc57 Wdr62 Micall1 Ncapd2 Pibf1
Cyld Gpr174 Lrrc49 Harbi1 Nek1 Ift88 Pacsin2 Sntb2 G6pd2 Cep68 Tln1 Cfap53 Ccno Slc1a5 Wdr90 Bbs5 Tpgs2 Gprc5c Myof Nek6 Frmd8 Cep162

Gene set: GOCC_CENTRIOLAR_SATELLITE
centriolar satellite
Exact source: GO:0034451
